noonan syndrome
Homo sapiens, Harmonizome dataset DISEASES Text-mining Gene-Disease Association Evidence Scores

OMIM mapping confirmed by DO. [SN]. (Human Disease Ontology, DOID_3490)

Set type: disease
Association: gene-disease associations from automated text-mining of biomedical literature
Measurement: association by text-mining

Genes (74):
- PTPN11 (protein tyrosine phosphatase non-receptor type 11)
- SOS1 (SOS Ras/Rac guanine nucleotide exchange factor 1)
- SHOC2 (SHOC2 leucine rich repeat scaffold protein)
- HRAS (HRas proto-oncogene, GTPase)
- MAP2K2 (mitogen-activated protein kinase kinase 2)
- NF1 (neurofibromin 1)
- NRAS (NRAS proto-oncogene, GTPase)
- MAP2K1 (mitogen-activated protein kinase kinase 1)
- KRAS (KRas proto-oncogene, GTPase)
- PTPN3 (protein tyrosine phosphatase non-receptor type 3)
- MPZL1 (myelin protein zero like 1)
- RPL6 (ribosomal protein L6)
- SRC (SRC proto-oncogene, non-receptor tyrosine kinase)
- GAB1 (GRB2 associated binding protein 1)
- SPRED1 (sprouty related EVH1 domain containing 1)
- CSH1 (chorionic somatomammotropin hormone 1)
- CSH2 (chorionic somatomammotropin hormone 2)
- FMO2 (flavin containing dimethylaniline monoxygenase 2)
- VPS28 (VPS28 subunit of ESCRT-I)
- F11 (coagulation factor XI)
- RIT1 (Ras like without CAAX 1)
- SHOX (SHOX homeobox)
- SH3BP2 (SH3 domain binding protein 2)
- RASA2 (RAS p21 protein activator 2)
- RASA1 (RAS p21 protein activator 1)
- SOS2 (SOS Ras/Rho guanine nucleotide exchange factor 2)
- CPLX3 (complexin 3)
- IGF1 (insulin like growth factor 1)
- MED13 (mediator complex subunit 13)
- MED13L (mediator complex subunit 13L)
- IGFBP3 (insulin like growth factor binding protein 3)
- RASIP1 (Ras interacting protein 1)
- KAT6B (lysine acetyltransferase 6B)
- STAT5B (signal transducer and activator of transcription 5B)
- ARID3B (AT-rich interaction domain 3B)
- NFATC4 (nuclear factor of activated T cells 4)
- PTS (6-pyruvoyltetrahydropterin synthase)
- FGF13 (fibroblast growth factor 13)
- DTX1 (deltex E3 ubiquitin ligase 1)
- SCRIB (scribble planar cell polarity protein)
- GRB2 (growth factor receptor bound protein 2)
- GNAI2 (G protein subunit alpha i2)
- MCF2 (MCF.2 cell line derived transforming sequence)
- IGFALS (insulin like growth factor binding protein acid labile subunit)
- LIG3 (DNA ligase 3)
- GRIP1 (glutamate receptor interacting protein 1)
- EPS8 (EGFR pathway substrate 8, signaling adaptor)
- NDE1 (nudE neurodevelopment protein 1)
- PROX1 (prospero homeobox 1)
- FGF17 (fibroblast growth factor 17)
- TBX20 (T-box transcription factor 20)
- GHR (growth hormone receptor)
- SEMA7A (semaphorin 7A (JohnMiltonHagen blood group))
- ZHX2 (zinc fingers and homeoboxes 2)
- SIN3A (SIN3 transcription regulator family member A)
- STRA6 (signaling receptor and transporter of retinol STRA6)
- RRAS (RAS related)
- PTPN12 (protein tyrosine phosphatase non-receptor type 12)
- PTPRD (protein tyrosine phosphatase receptor type D)
- MYBPC2 (myosin binding protein C2)
- SOX18 (SRY-box transcription factor 18)
- PTPRJ (protein tyrosine phosphatase receptor type J)
- RPS6KA3 (ribosomal protein S6 kinase A3)
- FHL1 (four and a half LIM domains 1)
- FRS2 (fibroblast growth factor receptor substrate 2)
- MYL2 (myosin light chain 2)
- AKT1 (AKT serine/threonine kinase 1)
- SPRY1 (sprouty RTK signaling antagonist 1)
- BRAF (B-Raf proto-oncogene, serine/threonine kinase)
- SYNE1 (spectrin repeat containing nuclear envelope protein 1)
- LRPAP1 (LDL receptor related protein associated protein 1)
- GNB1 (G protein subunit beta 1)
- INSL3 (insulin like 3)
- GAB2 (GRB2 associated binding protein 2)
